Organism: Saccharomyces cerevisiae S288C
Source: Saccharomyces Genome Database phenotype annotations

Genes whose perturbation gives this phenotype (4):
- PLB3 (lysophospholipase): null, homozygous diploid, 9h exposure PMID:37391155
- SLC1 (1-acylglycerol-3-phosphate O-acyltransferase SLC1): null, homozygous diploid, 9h exposure PMID:37391155
- EPT1 (bifunctional diacylglycerol cholinephosphotransferase/ethanolaminephosphotransferase): null, homozygous diploid, 9h exposure PMID:37391155
- PLB2 (lysophospholipase): null, homozygous diploid, 9h exposure PMID:37391155

Phenotype: resistance to chemicals: increased (triclosan)
Parent terms: is a resistance to chemicals: increased
